tRNA (m7G46) methyltransferase complex
Gallus gallus, Gene Ontology annotations

A protein complex involved in the catalysis of the formation of the modified nucleotide 7-methylguanine (at position 46 in certain tRNAs, such as tRNA(phe) and tRNA(met). In yeast, it is a heterotetramer of two subunits, Trm8 (catalytic) and Trm82 (WD repeat).

Identifier: GO:0106143
Synonyms: Trm8-Trm82 complex; tRNA (m7G46) methyltransferase; tRNA m7G methylation complex
Parent terms: is a tRNA methyltransferase complex
Aspect: cellular component
Evidence codes: IEA electronic annotation

Genes annotated directly (1):
- WDR4 (WD repeat domain 4): part of, IEA
